Organism: Homo sapiens
Source: ChEA3 tissue library, circulatory
Content: genes co-expressed with the factor in samples of this tissue

Co-expressed genes (300):
SPZ1, PRR9, RP11-598D12.5, RP13-347D8.7, SPATA31E2P, OR4A6P, RP5-945F2.1, DUX4L25, OR5BR1P, VN1R53P, CTD-3187F8.6, PNPT1P2, FAM9A, IGKV2D-24, PDX1, IGHV3-25, OR2H1, OR2W1, POU5F1P7, RP11-468N14.11, TRBV5-7, PPP1R26P3, SPRR3, AC004019.10, GHC-1077H7.2,
DMRTC1, DMRTC1B, CH17-212P11.5, CT476828.20, NOS2P4, RP11-93H10.1, AC245015.1, DUX4L19, CYP4F9P, HAUS8P1, OR11J2P, RP1-197J16.2, RP11-529A4.16, RP13-24G8.2, SYF2P1, VN1R104P, RP11-814E24.1, CH17-224D4.1, RP11-361M4.1, AL121578.7, AC079248.1, RP11-432M8.5, IGKJ5, SAGE2P, PPIAL4G,
PIPSL, RP1-292L20.2, IGHD, ZNF585B, TOX3, ATP5PBP4, CTD-2351A8.1, IGHV3-57, KRTAP5-6, MTND4LP20, PRAMEF15, PRAMEF26, RP11-363G10.3, RP13-644M16.4, UBQLN1P1, GABRA1, MROH7, RP11-170L3.6, OR4K6P, BTBD19, OR5I1, TXNL1P1, GABRA2, IGHJ6, HLA-F,
FGA, RP11-501H19.2, TARM1, TNRC18P3, HLA-V, FAM30C, RP11-844G16.1, GOLGA2P9, AC013439.4, OR6N2, CCER1, RP11-436M15.1, C9orf152, KCNJ6, REG3A, TRBV7-4, FAM90A10, TRAJ45, HMGB3P20, PRPS1P1, PEX12P1, OR6C65, SBK1, TRIM71, TNFRSF13B,
AC009237.13, AC009237.5, AC130464.1, AC151960.1, IGKV3D-25, NR1H5P, OR14C36, OR2U1P, OR51H2P, PDCL2P1, RP11-323C15.1, RP11-432M8.20, RP11-529A4.9, USP17L9P, RBM47, OR6C66P, RP11-529O20.2, LARP1BP3, KRTAP13-4, GRM2, MTND6P10, POU2AF1, TMCO5B, SIX6, HMGB1P17,
RP11-404K5.2, RP11-321E2.2, CRNN, GPRC5A, IGKV1-33, NANOGP10, KRT26, RP11-702C7.2, ADGRF2P, NUPR1, GABRA3, LINGO3, RP11-633G11.1, BORCS8, WDR87, TRIM15, AC114783.1, MTND2P11, HSPE1P26, ANTXRLP1, IGKV1D-12, AC144838.2, PGAM4P2, ADAP1, MTND1P26,
CR2, CFAP65, SALL4P2, RP11-249L12.1, IGHJ3P, E2F4P1, IGKV6-21, TRAJ12, CCDC182, GPC2, VN1R32P, TRGJP1, ARRDC5, C12orf42, MUC7, RPL31P54, IGLV6-57, NMNAT1P3, MAGEB18, USP17L22, RP11-405F3.2, CD19, PDP2, SLC12A5, TRAV38-1,
MS4A1, RP11-647P12.2, DCANP1, MLECP1, SRRM4, RP11-578F21.4, GOT2P1, REG1A, AC009784.4, IGHV3-73, SAGE4P, DUX4L18, TTBK1, MTCYBP11, AC073143.1, ACNATP, CTC-457E21.5, ELL2P4, GAGE12H, IGLV3-30, LLNLF-191E4.2, MTCO2P7, OR11Q1P, OR2AS2P, OR5T2,
OR6D1P, OR7E160P, RP1-253B10.2, RP11-104D21.2, RP11-291C6.1, RP11-419C19.3, RP11-432M8.16, RP11-715G15.2, RP13-34L8.8, RPL23AP54, SAA3P, SPRR1A, TRGV11, GOLGA6L2, CDRT15P2, FRG2IP, RP11-815I9.3, AL590235.1, CSH1, TRIM53BP, RP11-368M16.7, RP11-496I2.7, UBQLN4P2, BNIP3P2, TRBV19,
PRAMEF5, SEPTIN7P2, MUC5B, IGKJ4, KCNK6, KRTAP24-1, IGKV2-30, CNTNAP4, QTRT1P1, OR51A6P, BANK1, RP11-188P8.3, RP11-1003J3.1, RP11-362I1.2, IGHV3-53, REG1B, RP5-1050K3.3, IGHV3-32, CH507-254M2.5, TMEM78, GAD2, ALB, REXO1L2P, PABPC1P6, AC067945.3,
ZNF19, TRAJ39, CFAP70, TRAJ19, RP11-32B5.5, OR52E7P, FAM90A13, PCYT1B, KIR2DL4, NDP, TNR, CTNNA2, IFT81, AC137527.2, IGSF9, LYZL6, TRBV7-7, AC110754.3, OR4H12P, RP11-345K9.3, TRAV41, RP11-111A24.2, IGHV1-24, TRAJ13, GTF2F2P2,
IGKJ2, AC005609.2, TNRC18P2, CBX1P5, IGKV1-5, RP11-80F22.8, CYP4A43P, RP11-793L10.1, CNNM1, TRBJ1-3, RP11-642E20.2, GOLGA2, KLK4, FAM30B, TRBV3-1, CTD-2501O3.2, RP4-673D20.5, NWD2, CSMD1, CRP, RPL9P33, HOXB13, ZNF965P, SLC22A9, CYP11B1

Transcription factor: ZNF705D (zinc finger protein 705D)
